HP_LIMB_TREMOR
Homo sapiens, MSigDB 2026.2.Hs, Human Phenotype Ontology

Limb tremor

Exact source: HP:0200085

Members (24):
UNC13A, GRIA3, COX18, PLA2G6, ITPR1, ITPA, CACNA1G, PGAP1, MPZ, CARS2, CIZ1, UBE3A, COL6A3, DDC, LMNB1, RAB3A, SLC12A6, ANO3, CDC42BPB, CLN5, TSPOAP1, PMP22, TUBB4A, PEX16
